# TCF7L2 (transcription factor 7 like 2)

Organism: Homo sapiens
Source: ChEA3 tissue library, fibroblast
Content: genes co-expressed with the factor in samples of this tissue

Co-expressed genes (300):
ARID2, N4BP2L2, NR1I3, RP11-749H20.3, SFTPB, BICC1, TRPV3, DPYSL2, PTCHD1, NOS2P3, TRA2A, TBL1XR1, MANSC1, CFAP97D1, YWHAQP5, SEC14L4, MZB1, ZDHHC8BP, CSNK1A1, RUNX1T1, GGT6, CLEC7A, ANKRD45, CTD-2554C21.2, IFITM2,
FNIP1, SLC30A2, EFCAB6, PTPN7, RERG, KCNC2, CEACAM22P, HYAL4, TMEM169, WNT9B, AKR1D1, STMND1, TASL, SH2D6, TAS2R4, CIROZ, EIF3EP2, SLC24A2, ZNF345, FOS, MARCKS, TNFSF14, TTYH1, ABHD1, APOC1P1,
PYHIN1, RP11-484L7.2, NLRP12, ZNF169, BMS1P1, MIOX, MDS2, INSR, EXOC3L2, SIDT1, PCDH11X, A2ML1, CDC42BPA, ADGRG2, CYP46A1, VSIG1, ACSM2A, SLIRP-OT1, DMBT1L1, VAV1, LPO, RSPH10B2, ATP6V0D2, WDR93, GRM7,
ARHGAP15, CFAP206, MIER1, RAP2B, SLC15A2, PPP1CB, FAM227A, MEFV, DGKB, UBE2B, TMPRSS4, LILRB5, ZNF843, AC006386.1, AC012005.1, RSPH10B, MKRN9P, FOXI3, CHP1, MT-CO2, RP11-307A17.2, TAPBP, AC156455.2, SLC34A2, AEBP2,
LYL1, RP1-217P22.2, VWA5B1, CYP2B7P, RP11-646I6.3, MARCHF6, IARS2P1, ATP1A4, DEMA1, ARID5B, PDE6A, SERPINA10, PCDHGA8, EIF2S3, AC007325.1, TCF23, WDR97, DCUN1D4, CTD-2521M24.13, SACK1F, IKZF3, NYAP2, CD300LG, LY75, OPRD1,
FAM221A, TLK1, RP11-362F19.2, RP11-551L14.4, CHN2, ANKLE1, CD163, EGR1, G6PC1, ITGA2B, C12orf76, AC016712.1, RP5-1000K24.2, PMCHL1, RPS4XP5, PRSS40A, FUT6, PRRG4, SAR1A, RNF125, RP11-9D8.1, DNAAF1, RRN3P1, IYD, TPT1P2,
SRSF11, RAB42, RP11-217O12.1, CLEC4C, TOB1, IL23R, C1orf141, GHR, TRPM6, GPR12, OTUD6A, VSTM1, ACER1, EEF1A1P2, POU5F1B, AP002962.1, FABP2, ONECUT3, LAMB4, ARL17B, RP11-175P13.3, PINLYP, TMEM105, RASSF6, RPL7P52,
ARHGAP8, LRRD1, RAET1E, PAK6, FCRL2, LY9, FBXO36, CAPZA1, C2orf81, KCNE3, SULT2A1, LILRB1, RPL7P33, RP11-231P20.2, SCML4, HAMP, CNBD2, ZNF620, VENTXP4, EEF1A1P34, RP11-466F5.6, ZNF677, RAB33B, GNG7, STRC,
PRXL2C, CRIPTO3, SH3YL1, TAS2R19, ZNF875, METTL21EP, STAT2, AGXT, PDS5B, TRAPPC2, BTBD19, CTD-2301A4.3, HPSE, NPIPP1, PBOV1, ESR2, SLC50A1, AC110926.4, CYP17A1, NDUFAF7, FAM133CP, CCL22, PGBD5, FAM171B, CRIPAK,
BP-2189O9.2, CAGE1, AK9, NBPF17P, CRTAM, SDR42E1, RP11-290L7.5, CFAP221, CIBAR1P2, RPL3P9, FTLP14, CMB9-22P13.1, AC105339.1, PCDHA9, TBC1D24, MYO1F, MYCBPAP, FFAR4, MORF4L1, SEC22B, NBR2, RPL23AP74, ATP8B3, TMEM191C, GPR22,
HSPE1P11, ATP1B4, ELMO1, PRR27, RP11-288E14.2, KLK10, ASPA, RP11-176H8.1, ALOX12P2, SMPD4P1, BSND, PIP4K2A, LHFPL5, LCLAT1, XXBAC-BCX105G6.12, IL12B, PRORY, MORN3, ADH4, C2orf80, CRYZL1, MCOLN3, LRRC34, RPL21P129, ZMAT1,
RP11-111F16.2, RP11-74M13.4, PTRH2, CFAP107, SLC13A5, AC006461.2, TMC2, TMC7, FAM74A4, NPIPA7, TMEM150B, TMEM35B, RP11-158I9.1, C6orf62, ZNF662, SOX7, SCN11A, AC110615.1, FGD5, FTLP4, ZC3H12B, LILRA6, NOS1, KANSL1L, IQCF3
